# UDP-glucose:hexose-1-phosphate uridylyltransferase activity

Organism: Mus musculus
Source: Gene Ontology annotations
Aspect: molecular function
Evidence codes: IBA biological aspect of ancestor; IDA direct assay; IEA electronic annotation; IMP mutant phenotype; ISO sequence orthology; ISS sequence or structural similarity

Catalysis of the reaction: alpha-D-galactose 1-phosphate + UDP-D-glucose = alpha-D-glucose 1-phosphate + UDP-D-galactose.

Genes annotated directly (1):
- Galt (galactose-1-phosphate uridyl transferase): enables, IDA (occurs in heart) PMID:14741191; IDA (occurs in liver) PMID:14741191; IDA PMID:7323947; IMP (part of beta-D-galactose catabolic process via UDP-galactose, Leloir pathway; has output UDP-alpha-D-galactose(2-)) PMID:8902187; 4 more

Identifier: GO:0008108
Parent terms: is a uridylyltransferase activity
